Organism: Homo sapiens
Source: Harmonizome dataset GO Biological Process Annotations 2025
Set type: biological process
Association: gene-biological process associations from curated gene annotations
Measurement: association by literature curation

Genes (43):
SMPD2, ST3GAL5, CERS6, B3GALT4, B4GALT6, AGK, ALOX12B, CERS4, ST8SIA2, SAMD8, B4GALNT1, ASAH2, SPTLC3, CYP4F22, FA2H, SPTLC2, ST8SIA4, SMPD4, CERS1, SGMS1, ST6GALNAC4, ST6GALNAC5, CLN8, SPTSSB, ST6GALNAC3,
ASAH1, SGMS2, B4GALT4, DEGS1, DEGS2, ST8SIA3, CERS3, GBA1, ST6GALNAC6, SPTLC1, TLCD3B, PNPLA1, ALOXE3, CERS2, ST8SIA6, SPTSSA, SMPD1, MECR

Gene list: ceramide biosynthetic process
The chemical reactions and pathways resulting in the formation of ceramides, any N-acylated sphingoid. (Gene Ontology, GO_0046513)
Link: http://amigo.geneontology.org/amigo/term/GO:0046513
